# germ plasm (GO:0060293)

Organism: Danio rerio
Source: FishEnrichr library GO Cellular Component 2018
Set type: genes annotated to a Gene Ontology cellular component

Genes (15):
- snrpg (small nuclear ribonucleoprotein polypeptide G)
- mov10b.2 (Mov10 RNA helicase b, tandem duplicate 2)
- exd1 (exonuclease 3'-5' domain containing 1)
- dnd1 (DND microRNA-mediated repression inhibitor 1)
- piwil1 (piwi-like RNA-mediated gene silencing 1)
- nanos3 (nanos homolog 3)
- mov10a (Mov10 RNA helicase a)
- helz (helicase with zinc finger)
- gra (granulito)
- tdrd7a (tudor domain containing 7 a)
- piwil2 (piwi-like RNA-mediated gene silencing 2)
- nanos1 (nanos homolog 1)
- henmt1 (HEN methyltransferase 1)
- dynll2a (dynein, light chain, LC8-type 2a)
- ddx4 (DEAD-box helicase 4)
